Pathway: Synaptic_vesicle_trafficking
Species: Rattus norvegicus
Database: PANTHER Pathway, Enrichment Map gene sets
Identifier: P05734
Note: members projected from human orthologs

Genes (19):
Unc13c, Syt6, Syt11, Stx1a, Syt7, Unc13b, Snap25, Rab3a, Stx1b, Syt1, Syt2, Syt5, Stx2, Syt12, Unc13d, Syt15, Syt3, Stxbp1, Vamp1
